# Monomelic Amyotrophy

Organism: Rattus norvegicus
Source: Rat Genome Database disease ontology annotations
Evidence codes: ISO sequence orthology

Genes annotated directly (3):
- Arpp21 (cAMP regulated phosphoprotein 21): ISO from ClinVar
- Ryr3 (ryanodine receptor 3): ISO from ClinVar PMID:25741868
- Slit1 (slit guidance ligand 1): ISO from ClinVar

Identifier: DOID:9007330
Synonyms: Hirayama disease; juvenile nonprogressive spinal muscular atrophy
Parent terms: is a childhood spinal muscular atrophy
